Organism: Homo sapiens
Source: Enrichr library Virus-Host PPI P-HIPSTer 2020
Set type: human proteins that interact, or are predicted to interact, with a virus or viral protein
Resource: http://phipster.org/

Genes (21):
ACTA1, ACTB, APP, ATM, B2M, BAIAP2, CTNNB1, EP300, FN1, HSPA5, HSPA8, NPM1, PKN2, RAD23B, STAT2, STAT3, STX3, STX4, TLN1, UBC, ZSCAN10

Set: Dengue virus 1 membrane glycoprotein M (gene: flavivirus polyprotein)
